Organism: Caenorhabditis elegans
Source: Alliance of Genome Resources disease annotations
Evidence codes: IEA electronic annotation

Associated genes (6):
- ocr-1 (ANK_REP_REGION domain-containing protein;Ion transport domain-containing protein): implicated via orthology, IEA based on TRPV6 (Hsa)
- ocr-2 (Ion transport domain-containing protein): implicated via orthology, IEA based on TRPV6 (Hsa)
- ocr-4 (Ion transport domain-containing protein): implicated via orthology, IEA based on TRPV6 (Hsa)
- ocr-3 (Ion transport domain-containing protein): implicated via orthology, IEA based on TRPV6 (Hsa)
- osm-9 (Ion transport domain-containing protein): implicated via orthology, IEA based on TRPV6 (Hsa)
- cdc-73 (Cell division cycle protein 73): implicated via orthology, IEA based on CDC73 (Hsa), Cdc73 (Mmu)

Further genes annotated to more specific terms (11):
- cyd-1 (G1/S-specific cyclin-D)
- daf-12 (Nuclear hormone receptor HR3;Nuclear hormone receptor family member daf-12)
- klo-1 (Glycoside hydrolase family 1 protein)
- klo-2 (Glycoside hydrolase family 1 protein)
- nhr-48 (Nuclear hormone receptor family member nhr-48;Nuclear receptor domain-containing protein)
- nhr-8 (Nuclear hormone receptor family member nhr-8)
- pinn-1 (Peptidyl-prolyl cis-trans isomerase)
- wht-2 (ABC transporter domain-containing protein)
- wht-3 (ABC transporter ATP-binding protein/permease wht-3;ABC transporter domain-containing protein)
- wht-6 (ABC transporter domain-containing protein)
- wht-8 (ABC transporter domain-containing protein)

Disease: hyperparathyroidism
A parathyroid gland disease characterized by an overactivity of the parathyroid glands, leading to an excess of parathyroid hormone in the body.
Identifier: DOID:13543
Parent terms: is a parathyroid gland disease
Child terms with annotated genes: primary hyperparathyroidism (3); secondary hyperparathyroidism (10)
